Organism: Caenorhabditis elegans
Source: Gene Ontology annotations
Aspect: molecular function
Evidence codes: IBA biological aspect of ancestor; IEA electronic annotation; IMP mutant phenotype; ISS sequence or structural similarity

Genes annotated directly (1):
- cat-4: enables, IMP PMID:25808955; IEA; IBA; ISS PMID:25808955

GO term: GTP cyclohydrolase I activity
Catalysis of the reaction: GTP + H2O = 7,8-dihydroneopterin 3'-triphosphate + formate + H+.
Identifier: GO:0003934
Parent terms: is a GTP cyclohydrolase activity
